Organism: Homo sapiens
Source: Enrichr library ARCHS4 TFs Coexp
Set type: genes whose expression correlates most with the named gene across public RNA-seq samples
Resource: http://amp.pharm.mssm.edu/archs4

Genes (299):
ABCA7, AC138969.4, ACADVL, ACAP3, ACIN1, ADAMTS10, AHSA2P, AKAP8L, AKT1, AKT2, ANAPC2, ANKRD11, AP000347.2, AP1G2, ARFGAP1, ARHGAP33, ARHGAP4, ARHGEF1, ATN1, ATP13A1, ATP2A3, ATXN2L, BAHCC1, BTBD2, CABIN1,
CALCOCO1, CAPN15, CASZ1, CCNL2, CDK5RAP3, CFAP410, CHD3, CHKB, CIC, CICP14, CIRBP, CIZ1, CLASRP, CLCN7, CLK2, CNOT3, CPSF1, CPSF7, CRACR2B, CROCC, CSNK1D, CSNK1G2, CTBP1, CTDSP1, CUL9,
D2HGDH, DCAF15, DCAF8, DDX17, DDX39B, DENND4B, DGKZ, DIDO1, DIP2A, DMPK, DNAH1, DNHD1, DNM2, DPP7, DUS1L, E4F1, EME2, EML3, ENGASE, EVL, EXOC7, FAAP100, FAM193B, FBRS, FBRSL1,
FCHSD1, FHIP1B, FHIP2B, FZR1, GAK, GIGYF1, GLI4, GOLGA8A, GRK2, GTPBP2, HDAC10, HDAC5, HDAC6, HDAC7, HECTD4, HGS, HIP1R, HSF4, IDUA, INO80E, INPPL1, INTS1, INTS11, INTS3, IRF2BP1,
IRF3, JMJD7-PLA2G4B, KCNC3, KDM4B, KDM5C, KIF12, KIFC2, KMT2B, KMT2D, LMF2, LRCH4, LRRC14, LTBP3, LZTR1, MAN1B1, MAN2A2, MAN2C1, MAP3K11, MAPK8IP3, MARK2, MAU2, MBD6, MCM3AP, MECP2, MED12,
MED15, MED25, MEGF6, MGRN1, MICAL1, MICALL2, MIGA2, MINK1, MLLT1, MLLT6, MLXIP, MOGS, MROH1, MROH6, MTA1, MTCL2, MXD4, MYO15B, NADSYN1, NBEAL2, NCOR2, NDOR1, NEURL4, NISCH, NOP53,
NPDC1, NPEPL1, NPIPA1, NSUN5P1, NUMA1, OGFR, OGT, OSBPL7, PABPC1L, PACS1, PBX2, PCED1A, PCGF3, PCNX3, PFKL, PGGHG, PHF12, PI4KA, PI4KAP2, PIDD1, PIEZO1, PIGQ, PILRB, PITPNM1, PKD1,
PKD1P1, PKD1P6, PLA2G6, PLCG1, PLXNA3, PLXNB1, PLXNB2, PNPLA7, PPP1R12C, PPP1R16A, PPP6R1, PPP6R2, PRR12, PRR14, PRR22, PRRC2A, PRRC2B, PTOV1, PTPN23, RAB11FIP3, RABL6, RAI1, RALGDS, REPIN1, RERE,
REXO1, RFNG, RGL2, RHOT2, RHPN1, RING1, RNF44, RP11-1212A22.1, RP11-5A19.5, RP11-958N24.1, RTEL1-TNFRSF6B, RUSF1, SBF1, SCAF1, SCRIB, SEC16A, SELENOO, SETD1B, SF1, SF3A2, SFSWAP, SGSM2, SGSM3, SH2B1, SH3GLB2,
SIN3B, SLC12A7, SLC25A29, SLC35E2B, SLC38A10, SLC75A1, SNAPC4, SNRNP70, SPPL2B, SRCAP, SREBF1, SRRM2, SSPOP, STAT6, STK11, STRN4, SUGP2, SUN2, SYMPK, SYNGAP1, SYTL1, SYVN1, TAF1C, TAOK2, TBC1D17,
TBC1D3L, TBC1D9B, TECPR1, TELO2, TEPSIN, THBS3, TLE5, TMEM184A, TMEM259, TMEM63A, TMEM94, TNK2, TNRC18, TPCN1, TRABD, TRIM56, TSC2, TTLL3, TUBGCP6, TYK2, UBALD1, ULK1, UPF1, USF2, USP19,
USP20, WASH2P, WASH5P, WASH6P, WASH7P, WDR6, WDR81, WDR90, WDTC1, WHRN, ZBTB40, ZBTB7B, ZDHHC8, ZFPM1, ZFTRAF1, ZMIZ2, ZNF276, ZNF316, ZNF512B, ZNF692, ZNF862, ZNF865, ZSWIM8, ZZEF1

Set: MZF1 human tf ARCHS4 coexpression
